Organism: Homo sapiens
Source: Harmonizome dataset ChEA Transcription Factor Targets (part 2 of 2)
Set type: transcription factor
Association: target gene-transcription factor associations from low-throughput or high-throughput transcription factor functional studies
Measurement: association by data aggregation

Genes, continued:
CIROZ GTF2I CPED1 BMPER SLFN12L ATP5MC2 GSTA1 STON2 SELENBP1 SMU1 COX8A DNAI2 SLC71A1 MAPK8IP3 ASB18 CDCP2 HSD17B2 ZFYVE21 SPATA17 PRKAR1A C9orf85 DUSP6 FBP1 PPIL6 PGF
ABHD17C CSRP2 TNFSF15 CCAR2 CAPN2 DMD COLGALT2 SNORD21 XIST S100PBP CHURC1 ZFAND5 TAS2R60 B3GALT5 POGK DPM3 IGFL4 ELMO2 GNL3 OTOP3 SFRP2 LYRM9 XYLT2 TBC1D12 IL31RA
ZNF658B ADRB2 CDC73 H1-0 FST MIR583 TSHZ2 CKMT1B CRIP3 TRPC4 HBEGF CELA3A KRT71 PI4KAP1 SEC14L5 FAM241B PLPP3 MGME1 TNFSF14 FSCN1 BAALC EXD1 BIRC3 CFAP20 NAGLU
TXN GRP TRIM62 SERPING1 EXOC4 ELOF1 NAPEPLD ZKSCAN1 AURKB KANK1 SLC18A3 ACYP2 SENP3 IL33 PKD1 MYT1 KIAA0232 PICALM ABCD1 SOST ZNF577 PDE6A CERS6 RHOQ RSF1
ADAMTS16 MIR608 ZNF423 CUEDC1 SPTBN2 RDH11 SUGP2 SOX15 PGAP4 DYNC1LI1 ORMDL3 LINC00588 MS4A13 GRAP ARHGAP32 GCSAM SLC18A1 FAM53B C3orf62 PCSK1 CA1 RPH3AL DYNLL2 AGAP3 RFWD3
CYP2W1 WLS LIMS3 HEXIM1 OLFM4 TRMT11 RALBP1 KMT2E ZMIZ1 ACVRL1 TLCD3A KITLG C20orf203 REPIN1 FBN2 TBC1D2B ZNF341 SMARCA4 THAP7 CST9L CAPN1 SDK1 SCAF11 USP4 PRMT2
MAP1LC3B2 MLLT3 MIR138-2 SNX17 SERINC2 TRIM11 P2RX6 BRWD1 HS1BP3 ZNF321P RMDN1 ADAM29 FAM110A HSD17B12 AACS PCDHGB5 H4C8 MYOG SMARCD1 EGFLAM ITGA2B CST6 CDKN2D ITGB7 CYTOR
BCL3 MICA LUZP1 MAT2B HBS1L CHST5 CFAP54 TK1 SHISA7 TSEN54 E2F5 SLC60A1 GH1 CDNF GPM6A ZFYVE27 SCO2 DNAJB7 RANGAP1 IRX4 PRMT8 CTNND2 LCE5A AIFM2 CSGALNACT2
TMEM216 SULF2 CHD7 OSBPL8 CPXM2 CPSF2 EIF2S1 IL15 PTHLH NMNAT3 NETO2 NCOR2 CYP2D7 MAP7D3 FAM107B ELP3 SLC25A47 FAM171A2 NOL6 SNORA24 LOC100268168 CES3 PIBF1 DAP3 SPATA31J1
KRABD3 MIR143 PRSS12 SLC2A11 GAK MON1A MIR1237 CTSL3P ACP3 TNNC1 DRC10 CDC42EP4 ZNF354B KCNQ1 DTD2 AKTIP RTN4R TSPAN5 SNORD93 PDP2 TCFL5 MAST4 EEFSEC METTL22 ALG10
ULBP2 CEBPA ERBB4 SH3GL3 MLLT11 GTF2A1 FBN1 SHF ITSN2 WNT10A CTSG RASSF5 SLC22A5 PCDHAC2 DNAAF9 PDZD8 GIPC2 TWIST1 ERRFI1 ELK4 SPR CEP170P1 PLEKHH3 MIR148A KLC1
SLC38A8 KMT5C DOCK8 TP73 ADCK2 SURF2 PCAT4 PRKCH AACSP1 CC2D1B EIF2B2 CIDEB ARID3B SFT2D3 TK2 MTNAP1 KCNC1 MPDZ CCDC172 ZNF775 DAPL1 ATP2B4 C4A PPP4R3C BLOC1S3
FRRS1 SPA17 MTX3 LAMP1 PXDN ZNF267 WWC3 SLC4A3 CLEC7A TRH PLEKHG1 MATCAP2 PROM1 KCTD4 CAV1 MARK3 C1QBP PRSS50 CDC25B ABCA5 PAFAH2 ALKBH8 MAGI2 B9D2 RAPGEFL1
UGT1A9 BPI ATP10B ATG10 OIT3 DNAI7 TEX10 ACOT7 IFIT2 NAB2 XTBD1 ZNF560 PBXIP1 ELAC2 FAM117B SSR4 SYTL2 KIF5B KRT83 APMAP SERAC1 PCSK9 IFT46 NIBAN2 LGALS7B
CD47 PRELID3A NEFL MPND IL20RA NUDT4 F12 TSPO2 ABHD5 LOC100272217 ZNF217 FAM120A2P MIR181B1 CCDC102A VGLL4 EPHA2 EVC MICAL3 ZBTB5 SPMIP6 MAP4K1 ABCG1 GSTZ1 P3H4 ADAMTS20
ARHGEF19 CSNK1A1 FOXI2 RNU12 OR6X1 TARBP2 ITPRIPL2 LOC100422737 CHD3 FOXD2 RNASEL OR6B2 STARD5 CUL1 HPVC1 INSM1 COIL HINT2 TMEM260 TBXAS1 NGF WDR44 YTHDF3 ZCCHC10 ARHGAP35
WDR45B HDLBP SLEAR NXPH4 KLF8 NECTIN1 BAIAP2 PRR7 RAPGEF6 KPNA4 PABPC1 RP1L1 ANKRD44 PHLDA1 CDK18 DNAH7 MIR1287 GPX3 AFTPH GGA2 DUSP3 ST3GAL5 RAD51AP2 C3orf18 KRTAP17-1
CDC23 TACSTD2 MIR449B KCTD12 IRAK2 ASPRV1 ALDH7A1 SP110 DNAAF19 AKR1C6P RALGPS1 PKNOX2 ZNF580 ERC2 NKPD1 EFTUD2 SNORD64 MTMR12 MYOT LRTOMT NOP9 LRWD1 COX6A2 ADGRF5 NCF1
LY6E-DT CPAMD8 COQ8B BAAT PCDHGB2 NOM1 YIPF3 CEP152 OVOL2 ADAM19 GTF2H3 SRPK3 MSI2 SCML4 GMPR LMOD3 AGBL4 S100B PADI6 RGR LOC145783 TMEM132B GNAL PHC2 PLPP5
PPP1R3B SLC35G6 TNIK HAS1 CACNA2D3 WEE1 EARS2 HDAC6 MTRFR TACR3 PLA2G4E ASGR2 METAP1D ARSJ IVNS1ABP NSMCE4A HSD17B1 BBX ZBED3 SLC9C1 KRI1 MYNN MIR646HG RARA RNU6ATAC
TAF5L ANLN KLHL38 PEX26 FAM99A GARNL3 LY6H NR6A1 LY6D TENT5A OGFOD3 KPLCE LIME1 PGLYRP3 CLDN11 CLPB GET3 AGPAT4-IT1 WNT6 IL20 WNK1 KLF4 IGFBP5 HOXD11 HHLA2
CLDN1 MSRB1 KBTBD6 MIR483 CAMTA1 MTSS1 UBE2Q2 NEFH SYNPO2 UTRN HGSNAT RGS9 LDLRAD3 LDHD LOC100130987 ANKRD11 CRTC1 EIF3G STAT1 KCNJ1 ME1 TMEM168 CFAP74 GPHRB NDUFV1
SDR9C7 SEC61A1 SLC2A8 NIPBL MARK1 CPLX2 HNRNPR BASP1-AS1 ATP7A TLL1 SFTA1P HAT1 BTBD10 RASGRP2 FERRY3 KAT2B GSTA5 MAX LOC654342 BHMT DMTF1 NTRK2 MAEA LOC100128398 RADX
IFT43 LRRTM2 CTNNA1 C1GALT1 BLK MATN2 FLJ44635 KRT31 OPA1 ANXA1 JADE3 STT3A PITPNC1 SPATS2L FAM162A MLX IFI16 DNAJB4 FXN TSPAN2 EXOSC4 POU2AF1 INS-IGF2 ALCAM HNRNPAB
NHLRC4 IGF2R SPAM1 PRSS3 SATB2 SLC25A29 TMOD2 ZNF438 DENND11 LRP5 RAD51C FOXQ1 SHOX2 SREBF1 CEP120 PIP4K2A AP1B1 CDH15 VPS4B COMMD7 PDCD1LG2 PTK2B NME9 TCF19 SMCP
FAS PLCB4 STX6 SNORD19B RALGAPA2 LOC284632 PHYHIPL SLIT3 MPP2 NCAPH DOCK5 MRGPRX1 MOV10L1 AP3M2 P2RY12 AMOT PACSIN2 SPSB1 ZNF426 RBM46 ITGAE FCER1A SLC25A28 SPRR1A ABHD4
PEX11G PPP2R3A COG3 GPR18 SNORA5A FOLR3 KIF2A ASB1 SLC22A13 RASSF6 WWC1 PYGM IFNGR2 EHF LEFTY2 MYOCD DEGS2 PKD2L2 CREB5 RTTN NTN4 TNXA OR6B3 MIR139 A4GALT
ATM MYL2 SLC35F3 CIT GAMT LOC148709 SLC38A5 MDM4 SLC29A2 CDK5RAP1 DCLK2 ITGAL FTH1P3 COL9A2 MIR548G OLFM2 FGG MACROD1 UBE2G1 TNFSF11 LINC01587 MIR3188 EOGT PRRX1 SIPA1L3
SLC7A5 DCUN1D1 CDK2AP2 PIK3C2G IKZF1 ZNF230 BTBD2 COPS7A AQP9 CELF3 CDH22 ADCY8 OR1N2 ALAS1 MAML3 PHKA2 FOXC1 EIF3IP1 EID2 GOLIM4 GUCY2D ELF4 NLRP1 HOXC4 U2AF2
CARD10 SEC61G SMIM11 PLEKHA7 ATOSA TAF11 DGKQ MYSM1 TMEM130 WNT4 NLRC5 IPPK AKAP12 CTDSPL TRIML2 BORCS5 RIIAD1 CRYGS NEU3 TBPL2 NAB1 CLLU1 FILIP1L B4GALT1 TUSC3
TGOLN2 NEK4 TGFB1I1 AEBP2 EDNRA CTPS1 SIX3 MAS1 TFPI2 MIR4318 DNM1P35 TRIP12 PFKP HRH2 TMEM39A LDLRAP1 TMEM164 CCDC144NL SPRR4 UMODL1 KRT5 PIK3R1 COA1 SNORD125 HCLS1
CCDC12 PPP4R1L PRDM9 PROSER2 CSNK1E TERC SLC2A4 PCDHGA10 MAP2K7 SUMO4 ZCCHC3 CREB1 DOT1L HP1BP3 CDK17 SHC1 EXOC1 LONP1 GBGT1 TEX26 TGM2 VPS41 LMAN1L ZNF436 DPRXP4
ARMC5 EVL DFFB ENO1 NEDD4 AMDHD2 GRK7 SOD3 SCRN1 NAGK STARD6 CCER1 MIR3165 LOC100190940 TNFSF10 CCDC28B PMVK DENND2B ZNF33A ZEB1 DIABLO RASL10B GPATCH3 RRM1 KIF16B
PCSK6 PSMG2 ASB2 FADD ARHGAP6 ZNF165 RPL36 WFDC5 CNTF SCARB1 DBI EMC3 LYPD3 RNF2 DRGX TUBG1 AHR ASAH1 METTL15 SLC22A3 LOC642846 LGALS8 FMNL3 ETV3 CEACAM21
HM13 SRF MIR144 MIR194-2 TNRC6C EMB CILP DNAH2 YIPF5 HSPB9 SLK MTSS2 GRID1 MET HOMER3 DISC1 IRX5 ZNF706 CD93 PDIA5 ARMC9 GSK3A STRN TRIM43B VSX2
PAX2 LOC339529 EPHX2 PADI3 GDPD4 DIO3OS LMOD2 SIGLEC15 RIN2 POLR1C NUP58 SOWAHC ORC4 DERA DRC2 CENPB TSSK1B LINC00523 NACAD MIR195 CD99L2 XPNPEP1 ASAP1-IT1 FRAS1 WASF1
TMEM245 ADAD2 ZNF107 LY6K PDZK1P1 MTO1 GBX1 CORO2A MMP16 ACACB MR1 SLC22A23 ARHGDIB CPEB4 CASQ1 UGT2B7 ENAH NCS1 SLC40A1 RIN3 FERMT2 DENND1B RPRM CA12 COLGALT1
ANXA8L1 SLC9A9 TH TAL2 LAX1 FAM25C INS ELOVL6 AMFR KLHDC4 FOSB CCDC14 USB1 TIMCC ERC2-IT1 PARD3 CDHR3 MAP10 CBY3 PIKFYVE KRT34 RGS16 KRTAP5-5 MAP3K2 H3C7
ADGRL2 NSMF LOC284009 TBC1D29P GALNS LOC730668 KCNG2 LHFPL2 F2R CHRAC1 ARV1 EML6 DLD ZBTB17 CREG1 XRCC3 ZNF304 ARL4A ATG5 LMNTD2 MIR1289-2 ARHGEF10L PRORP TFG ITLN2
PHF13 NRGN MUTYH PPP1R12B WASL D2HGDH UBAP1 CMKLR1 MAPK1 OPN5 TNXB MTUS2 DNAL4 MPPED1 STARD4 SMG9 DLEU7 DHX8 ZNF365 ATXN3 SMYD2 CELP DFFA NDUFB10 BMP6
CWH43 RIC1 EP400 SCNN1B FAM178B PSPH SPTB DUOX1 NPY4R EPPK1 EXPH5 LRRC19 STUB1 CLDN14 SRGAP1 GOLPH3L PPM1G GTF2H2C_2 SEC31A YARS2 NTSR2 ASAP1 MIOX NDUFS5 OR8K5
CROCC DNMBP RNF44 DNAH1 TEAD3 TNFSF4 SLC7A4 CYMP RPL8 LOC283299 COL17A1 PPP1R3G SH2D4B TCF7L1 NKAIN3 EZR TMEM45A CYP24A1 CALCRL SSH3 RCBTB1 SVEP1 RPL3L POLR2J3 LMF2
SPSB4 ATP6V1D PRKY FUT5 GP1BA FAM27C YARS1 MESP2 INHBA RANBP3L KLHL30 MYH3 CDKN2B FLI1 ERVFRD-1 TP53TG1 SERPINC1 TM4SF19 GRK5 IL11RA DUOXA1 C9orf72 DUSP7 CLCA3P CANT1
FCF1 BBLN TMEM184A TCEA1 NFIL3 PRDX5 ZNF586 PLOD2 NCALD CGB8 ST6GALNAC2 SOX10 LOC100130872 TMIGD1 OR5K4 DHX58 SPATA24 OLFML2A LINC01590 SSH1 KCNK4 EVA1A CACNA2D2 LRIT3 RCBTB2
PTCH1 LRTM3 SLC6A12 KIF18B AAR2 ARHGAP10 MBOAT2 ASB13 HRH3 PLA2G4B CNOT1 RTL5 EDAR ZNF408 FCHSD1 PHAX ILRUN TXNIP MIR4322 TGIF1 DTX2 ESRP2 DUSP29 CCDC150 CD84
VILL SLC38A4 BCYRN1 HAS3 MACF1 LEKR1 PSAPL1 DPP4 STXBP1 NWD1 BMAL1 DGKA SSUH2 SCOC LAPTM4B ZNF397 PRTN3 XXYLT1 CNTLN SMG5 DHRS13 CLDN10 INTS6L BAD PDCL3
NOP16 VAPA SEMA3A SHKBP1 SYNJ2 LYLDT1 CCR3 FEZF1 LCORL TXNRD1 PGAM5 FAM181A RNF152 AFF1 TRIM73 UNC80 MAGIX ABHD14A PRDM6 SERP2 MSTO2P PCNP CIB2 TLN2 ZNF517
GBX2 CENPT EPS15L1 RTN4 CGB7 SORBS2 NFATC4 CARF RASA1 EFHD1 SLC37A2 GPR137 GGA1 SLC1A2 BNIPL MIR600HG CPO GFAP ARHGAP11A CD109 KCNIP3 RNU5D-1 MPV17L RBFOX2 DTX2P1-UPK3BP1-PMS2P11
TSPAN12 MCRIP1 CKMT2 DOK7 ABHD15 ANKS6 ADGRF3 BCR CNP ADGRG1 ADGRG3 FGD6 BCL11A SMAP1 FRMD4B PSMD3 PRKCQ FGF9 ZIC3 SNX10 MIR3199-2 GABRP ADSS2 NPL CFLAR
ZHX2 MIGA2 NSFP1 GRK3 VPS53 MSTN SZRD1 SORCS2 PPIL1 PCBP3 LRRC56 NIPAL2 UQCRHL DENND2A CCDC157 HEG1 MYBPHL MMRN2 RBM39 MIF CFAP58 SNORA14A ANKRD13D UBTD2 FBXW7
C4B C17orf78 CD300LD CKLF TP53I13 CNN3 FAM43A DAPK2 MIR1225 PRKCA CREB3L1 PTPN14 SNX19 C1orf50 POLR1B LANCL2 RIMKLB THAP3 STRN4 ABCB11 MPRIP PLAUR LALBA ASPNAT MAP3K11
IL3 OCIAD2 ATG13 LINC00173 OSMR MIR663B HPS5 SLC34A1 SNORA50C ATP1B1 NAA20 ATF7 PPIB CLASP1 ALDH1A3 MIR122 EMCN F5 PLA2G4D SPTSSB FAM181A-AS1 RHPN1-AS1 PTGIS KCNK6 KCTD3
GSC GSPT1 SYK ACTR3 ACTL6A CSRP3 JAG2 ZFP62 SEMA3G LZTS2 CCDC63 PHF6 TMCC2 SOWAHB MAD1L1 IPO13 REPS1 MIR4312 UBE2U OBSCN CD40 ABI1 EID2B PROC MIR1910
ARMC8 USP40 MED7 SFI1 SPATA31F1 RPL7A CALML6 KLRK1 LINC03040 MORC3 SLC26A7 C12orf71 RAB33B PPP1R14B ORC1 MIR4309 MRPL45 ANXA13 WNK2 DIDO1 DIP2C SLC6A6 ONECUT3 RAET1G HMHB1
GTF2H4 CCNK TJAP1 BLID MT3 LETM1 ADSS1 PLAAT1 PRKD2 LRATD1 ABLIM3 CNPY1 WDR27 TNP2 PSG2 GRAMD4 EGR3 LOC284837 DPEP2 ULBP1 IKZF2 SCARA5 DUSP10 EFR3A ROPN1
MRPL28 CPQ IGFL2 HOXD8 LIPT2 TMEM278 CCL28 MIR449A FRG1BP FAM170A C1orf56 ZNF710 LRRIQ3 SMPD2 CLEC3B HIKESHI OPRD1 DDX51 DLGAP1 ATRN NDP AGMO BRD4 NR1D2 EEA1
SLA2 LRRC8C SLC2A1 HID1 PPP2R5C VAV3 ZNF3 MAP1LC3A SLC6A19 SLC5A10 TMEM123 PDIA2 ZFPM1 SRRD SYTL3 GJD2 TSC22D2 CASZ1 CATSPER1 FAM151A HIVEP2 EPB41L5 MXRA5 CAPZB LINC02210
SMO DPF2 ZNF575 SNX13 BRPF3 SLC35H1 SLC16A2 SLC52A1 ICAM2 REXO4 OPTN PNLIPRP2 PLIN4 LNX1 FAM20B PDZD2 GABBR2 H1-10 ERCC1 ZSCAN5B SYPL1 RECK ZFAND3 ABCA8 EML1
HMG20B CTRL TMED10 PDE9A TOP6BL ANKRD31 LHX9 FZD10 SLC2A4RG LOC541473 SLC47A1 N4BP2L1 SACK1H DGKG LEF1 RHBDD1 TFCP2 CHRM3 PGAM1 IP6K3 OCA2 OR6A2 MTHFD1 TMEM158 KLHL36
CHP2 CD99P1 UBOX5 FNDC3A XYLT1 DNAI3 LRFN2 GLDC TAMM41 MRPL43 RFLNA C8orf74 KDM6A GRAMD2A PIGQ SPATA32 KPRP ERG MSMB KCNK7 GMPS KDM4B MBIP TTC12 GRN
SAFB2 SLC8A1 EPB41L3 ARHGAP30 PSMG3 FAM3C UQCRC1 HECA GBF1 INTU UBR4 LZTS1 KAT2A TMEM131L FAM81A KRT8 ZNHIT2 TPCN1 FAM135A PRSS35 SLC9A1 PNMA8A VEGFA SLC10A7 CIMIP5
SH2B2 DPF1 ID1 TMEM242 DEFB1 VRK1 PIGM MFSD2A CALHM2 CDON NEK6 RGS14 ASH2L ERCC8 EFNA1 PHF7 KLF13 ESS2 UBAC1 SLCO2B1 GPR149 MOG PEA15 SLAMF7 MPDU1
RAB5C PRSS22 FOSL1 ZSWIM8 CYB5R2 VSIG10 HNRNPLL ZAP70 TTC7A RIC8B ANKRD22 MIR30B ADGRG6 MIDN KCNJ9 ITGA6 DLX1 USP2 GATD3 MIR1206 POLR1D STMN1 MIR548D2 BTG1 MOCOS
PPP2R5E POMZP3 MICAL1 ATG2B ZNF57 TNK2 HECW2 RAB1A ZNF324B HOOK1 TMEM237 AP3B1 GIT1 RNF128 VWCE PBX3 TLR5 MRPL4 WNT7B CRY1 CBX5 MANBA SPATA6 MCPH1 FLJ23867
RMC1 ARID5A PTPRK MRPS23 CHD6 AKNA PLPP4 OAS3 RHBDF2 C20orf96 GPC5 KCNN3 CNGB1 MARK4 TSTD1 MED24 PEX16 MIPOL1 GNPDA2 TIPIN KCNIP2 OCM2 FLOT1 TACC3 GPNMB
ALKAL1 LFNG PDE6D CXCR5 FASLG PYDC1 OCRL MIR760 TSNARE1 STRN3 LARGE2 UNC5CL CASP3 POLRMT CFD ARNT MIR1244-1 ABCC11 RAB3GAP2 ASCC2 CLTB ITPRIP KIF13A ZNF672 FAM217A
UTP11 BCCIP DEFB136 TLX1NB ADAMTS15 NFE2L1 BDKRB1 CCN4 TBL1Y ZNF354A PCBP2 TLK1 TSSK2 CCDC185 FGFR3 PDLIM5 ZNF683 UBE3C BCAT1 REEP4 GNG12 AGRP TCF20 TGFBI ETS1
PSRC1 HELZ2 CDC42EP3 GTPBP1 MIR3126 DHX33 DAG1 MIR29C ANKIB1 AP4E1 AHRR HAND1 LRRC34 ICA1 FBN3 CFAP184 FRMD6 CGA RFC3 SLC5A3 ROCK1 IL18RAP LINC02716 BICRAL CCDC80
LRG1 TRIM14 S100A1 BRCA1 RRP9 APCDD1 RDH13 HIP1R PXN MIR29A ADGRG4 FBXW11 LMO2 GBP5 KRTAP19-1 YTHDC1 DDX60 PNOC ARFIP1 BIN1 LINC00265 HADHB HRH1 MANBAL ITGA5
TFAP2A PHLDB3 MIR152 SH3PXD2B LINC00222 GNG4 GLCE TEX2 USP43 FAM221B CCT6A B4GALT7 ZBTB48 BTN3A3 MIR3120 PWWP2B CADM4 NKAPP1 GGT1 MIR451A LOC401052 SETBP1 NFE2L2 EMG1 ZNF548
PSG9 LTBP2 MLN GPR15LG IKBKE ADAMTSL4 FLII WEE2 MIR944 RAPGEF1 ZMPSTE24 TRIM8 TLNRD1 ALOX12 SPANXN2 FOXN2 PCDHGB7 CMTM1 FAM151B ATP1A1 NEMP2 HDGFL2 MBL2 STH HTRA1
MFN2 ATG7 CCDC106 ELF1 EHD1 FOXN1 CMTM5 POGLUT3 ERBB3 ATP5ME NACA4P ZNF8 LOC644961 PISD STXBP4 DAB2IP LAMB3 DOCK6 ADAMTSL1 DOCK9 RUNX3 CNKSR3 HMOX2 SERPINB3 MAP4K4
DOP1A NNAT SLC1A5 RASA4 DNAH3 GLI4 PTPRF BOD1L1 RXRA POFUT1 BTN3A1 FBXO42 TBC1D8 RDH8 CHMP1A MPP7 PAPOLG ERICH6 NSUN3 BACH2 AMTN IL40 CUL2 DDI1 LOC643201
RAB14 P2RY2 ITPKB FLNA DBIL5P TBL3 RASL11B H1-10-AS1 IZUMO4 PRKDC ZNF256 ANO9 SNN EPB41L4B LINC00051 TRIM74 RIBC2 RBPMS LOC644145 HSD3B1 MTARC2 PSTPIP2 PEX1 ABO EIF1B
SERPINB2 ATF1 TGFB3 HYAL6P C6orf132 FLJ41941 MEF2D C17orf107 HOOK2 MMP10 DENND6A CFAP97D1 CPSF1 KDM1A AJAP1 TES ANO4 PPCDC FOXP2 HMCES LY9 TYSND1 CMKLR2 NDUFAF6 CTAGE4
DTX4 TNFSF18 ECHDC3 BHLHE40 SYNGAP1 ARTN LMTK2 ACACA KCNC4 MFGE8 INPP4A RABIF PIWIL3 KRTAP10-7 FMO5 ADGRG7 SLC49A4 PCDHGB4 RPL41 LY86-AS1 POFUT2 GSTA3 SH3TC1 TFDP2 NUAK1
FKBP9P1 RIOK1 LOC100129931 DISP3 DGUOK TCP11 SNORA28 MAP2K5 FOXF2 CHD4 KRT33B DTNB RND1 APPBP2 CEP76 TNK1 ZNF777 AZIN2 SEMA4B GTF2F2 PACC1 FBP2 NCOA7 IRAK1BP1 EFNA5
LINC02902 UGCG RC3H1 PFDN4 NME7 KLF6 DAO NHLRC2 NUTM2A TENM4 CCDC146 CDC42BPG MAP4K3 USF3 INPP5J ZNF480 GUCA2B MIR3074 NAT8 MGA ARMC6 MTA2 NSMCE1 LMX1B ENTPD8
FYB1 PLK2 L3MBTL2 ISM1 CDKN3 BAG3 PEBP4 EXOC3L4 ZNF7 ACER2 ZFHX3 WDR24 LSM6 CYP26A1 PIK3IP1 CLNK UCK2 LIMS3-LOC440895 DCAF17 POU4F2 ALMS1 MIR548F1 SHROOM4 SPOPL FADS3
ATXN3L MCFD2 PRB2 ATF7IP ZIM2 RRN3 SOCS2 LSM1 EDC4 LOC553137 MUC6 C10orf120 ARHGAP18 FBLN2 CDO1 DUS1L OSBPL3 GALNT11 RASGEF1C MUC17 VASP AKIRIN1 PLAC8L1 MYPOP ANKRD39
SNORA37 SRP68 PPP2R2A SLC66A1 LOC200726 TPST1 MIR181B2 MED16 RPAIN ADAMTS1 SLC22A14 CAPN7 RNPS1 ANK1 SCARA3 CAP2 NSDHL ZNF385A C17orf100 LMBRD2 XPR1 INKA2 RPS2 CCDC32 ETV1
LMO3 HMGCS2 ANKRD19P GRHL1 LOC388942 STK10 SLC22A17 TRPV4 ZNF608 SPIDR SLC35F2 FNBP1 SH2D5 PDXP HSPH1 UBE4B TNFRSF11B ZNF606 GON4L FBXO32 WRAP73 EMILIN3 ZNRF1 PRMT6 TLK2
ATXN10 SEMA3E PITPNB PHB2 AK8 KRT1 KCNG1 SPINK5 ADGRG5 ZNF213 ERP44 RAD21 BEX3 ZNF589 TOLLIP CALM1 PRKAB1 RPS7 PCNX3 TOP1 CTNND1 NEUROG2 AMN1 GABPB2 FANCE
UGT1A5 MINDY3 VENTXP1 TCP1 CCDC190 KDM4A ZNF487 NIBAN1 POM121 ITPR3 LRRN2 LRTM1 CNTNAP1 EGFR LOC653653 DKFZP434J0226 OSTCP1 CALD1 SAMD8 GNS MINDY2 TPX2 TUBA4A LYST PMS2CL
CSTPP1 GRPEL2 SLC45A4 KLHL29 FAM53A TPD52L3 SLC60A2 IDI1 ABCC3 LINC02694 HNRNPA1 EPN3 TASOR2 GTF2H2 MNX1 PLXDC2 FOXRED2 NID1 PPP1R27 KDR NALCN C14orf93 TIMM22 MAP3K1 HS3ST1
ZFP57 SLC2A12 ITGB6 AQP7 DEDD SMPDL3A JAK2 PRRC2C FGD3 SYP OLA1 FLRT3 PDK1 ZC3H14 AGO2 MAP3K13 CRCT1 MLH3 PDZD7 OCEL1 NDUFC1 HCAR2 ALDH1A2 RSL24D1 NT5DC1
SETD4 CUL3 TBX4 G0S2 ABHD14B CLEC10A MBLAC2 RMDN3 BCL10 FBXL16 MCTP1 BARX2 SNORA67 SLC7A11 MIR200A DPY30 TTC39C LRRK1 DLG2 CHCHD5 PFKFB3 SMAD1 KRT16P2 CCKAR HOTAIR
CLDN23 CCR5 RNF19B AMOTL1 ZC3H12A RAB22A PGS1 NMRK1 MEMO1 RYR1 UFM1 YJU2B LRPAP1 ZMAT5 MAGI1 NCBP3 FARP2 SLIT2 HNRNPA1P10 FNDC5 SLC2A9 NFYA PMS2P3 VMA21 IL2RB
SEC14L2 GUCA2A FLOT2 SIVA1 NUP88 LOC646268 DDR1 OR13F1 STOML3 CASP12 SNX27 P2RX4 PPDPFL C1orf116 MYRF-AS1 ANKMY2 SLC38A1 PLEKHG6 TSC1 ARHGAP1 S100A14 LOC442497 APP CRISPLD2 QSOX2
PEX5L KTN1-AS1 ACAD11 AGO4 SMARCD2 PLA2G3 SF3B2 SLC35F5 DCAF8 TMEM45B FXYD6 PPP3CA EXOG FERMT1 CCN3 NUPR1 ANP32A TMA16 DIPK2A KBTBD7 IQSEC1 MIR657 ST3GAL3 UTS2R IGSF10
SCGB3A1 TMEM185B CCDC74A SURF4 LOC100132215 MLC1 ASTL FHIP1A ANKRD40CL THNSL2 FSTL3 BCAS2 PFDN1 PDE6H TBL1XR1 MOBP SLC24A3 RET FRMD1 ZNRD2 CDC14C IRGQ SNTN ZNF33B SGCA
FAM25G PARP12 NPAS2 LGALS2 LRIG1 SPDYC NDUFC2 COL1A2 CCDC17 ZWINT GPR37 ABHD2 HGFAC DSP MDS2 LINC01600 PRKCZ IL4R POLR2J4 WNT10B MTHFS SPART MIR147A TTLL1 KCNK2
KIF26B CLSTN1 MREG FGF14 PCM1 FOSL2 PLEKHG5 DEF6 MRPS10 LPAR1 PMEL ZWILCH SPMIP8 SCN3B PLRG1 MIR125B1 SUFU MOCS1 RARG TNRC6A FMC1 CCL8 IRF1 CCK DAW1
MIR190B AJUBA KRT7 TWIST2 POLDIP3 KCNG4 PLD3 ADAM8 DIP2B FYN KBTBD3 RHEX GALNT10 NEUROG1 TRAPPC6A ARID1B WASF2 SOFU1 LOC100130264 ANKRD13C DDX10 CEP85 SPMAP1 LYPD6B FERD3L
TIMM44 PLCXD1 IFT54 MOB3C PCDHGB6 SLC4A7 HOXA5 OVOL1 PLEKHG7 DUSP4 MSRA TRABD2A ZSCAN25 HOXC5 GRTP1 SWI5 FRMPD4 APCDD1L NOX1 SLC38A2 ETNK1 LZTS3 HOXC13 LOC644172 BTG2
HCN2 LINC00163 PTGES COL26A1 TRMT112 LGI1 EFCAB7 IL13RA2 ZNF292 RPS6KA3 SLC35A2 PCDHGA4 EZH2 PLP2 ZNF394 MID1 TCF4 ARHGAP5-AS1 LINC03147 A1CF NKAIN1 MYRF DNMT1 S100A11 KIRREL1
DYNLRB2 FNIP1 RAC1 KLC4 CACNA1I TCP11L1 SEMA4C NMT2 EEIG1 SLC22A7 MTMR1 DSC3 ZNF524 KIFC3 SYT11 KLHL23 MVK FETUB ARHGEF35 MPHOSPH6 ZNF804A OST4 MAP2K4 RAB38 ZBTB43
MEAK7 CTTNBP2NL POM121C LYSMD4 USP3 NUDT12 GALNTL5 SNORD36C SNORA84 PICSAR CCDC167 SAMD9 PDPR KLRG2 TMEM231 RUNX1-IT1 LOC100288842 ASB6 ITGB1 C4BPB EPHA1 CCN6 HHAT TCF21 RAPH1
CLEC4M WDTC1 CFAP251 MST1L MIR1208 COL5A3 GUCA1B LUC7L2 DST E2F3 TMSB4XP8 TMEM52 EIF4A1 HPGDS PGM1 TMED9 PI4K2A ZNF160 RHBDD2 ARHGEF37 SNORD19 ATP8B2 F3 SYVN1 HAUS4
EGOT ING5 NSUN5P2 SEMA3F GRIP2 RCAN1 CERS4 MRPS6 AHCY EFCC1 HIVEP1 GNL1 LDB1 COL5A2 FAN1 IRX2-DT DR1 MEGF9 USP28 CYBRD1 FBXO46 SH3TC2 ERLIN1 SHISA3 MIR32
DNM3 MIR141 ARHGEF12 CISH ZNF222 POLR3E XKR6 DIS3L2 PREP GTF3C5 NUCKS1 SF1 KIF17 KCNIP1 LRP10 TIMM17A NOXA1 LOC153910 PUS1 LOC100133091 BCHE TRAIP DNAJC18 RASL10A CORO2B
GLI3 SYNRG OARD1 PHEX FCN2 INAVA PARD6G OR10V1 MTNR1B GJD3 ZNF853 ADCY10 ESYT1 POLR3GL MIR193A DEGS1 SNORA80A TRAK2 COL4A1 AP2A1 STAT3 PKP2 INCENP LPP TGFB1
TENM2 WARS2 ADGRF2P SGIP1 NBPF3 MTUS1 RIMS4 MYOZ3 BMAL2 WHRN RAB3B UNC13A CNTN1 LINC00114 CADM1 NRDE2 NCOR1 MIR345 TTC3 FNDC3B ANXA8 DNAJC10 GPR62 ERAP1 MGAT1
GLT8D1 TMC1 LINC00304 OSBPL9 CORT PDPN MIR1244-3 FLVCR1 EIF2B4 KCNJ8 DNASE1L3 CD46 EDA2R EPHA6 RNF217 CD86 MROH1 MIR548H4 KRT82 CC2D2A NCRUPAR IL6R PRKACG MARVELD1 ZBTB33
CHTF8 ZFP91 LRRC37BP1 MTAP FAU PLEKHA1 IL19 DISP2 SHISAL2B HLF NYX LYNX1 NR0B1 POLL SEPHS2 PRDM5 ARFGEF3 LCE2A MIR1246 CTCF S1PR2 SHISAL1 TRPC6 ULK4 ESRRA
BAIAP2L2 FNIP2 CMIP TMED5 CSH1 MINK1 SLC49A3 VSTM2A NXPH3 GRAMD2B BCAP31 RILPL1 CHLSN CALCOCO1 SNORA66 WDR91 RNF145 ANGPT4 VIPR1 TMIE REM2 CATSPER2 ANP32A-IT1 SNORA10 C22orf31
FABP3 MIEF2 CA7 ANKRD34A NKAIN4 SCPEP1 JUP COL4A2 GPR143 LSM5 SLC47A2 NDUFA10 ADGRL4 TNRC6B HDAC5 ICE2 SULT1C2 VPS8 BCLAF1 PTCRA ADRA2C STKLD1 CRB2 GAL3ST3 ISOC2
RBBP6 CLXN RFTN1 TNFAIP2 CLECL1 MAP3K20 MCU RORA TAS1R1 ELL CACNA1F UBE2N MAP3K6 TMEM88 MIAT RER1 MCRS1 AMMECR1L PJA1 CNN2 HOXD12 PELI1 PNMA2 F11R CEBPB
ATP6V1H TPK1 SP140L FOXN3 PGBD2 FAM78B RLBP1 HELB GRK6 EFCAB11 LOC100129046 ATF3 ENSA CTBP1 BOD1 CELSR1 SIK3 DOCK10 IL24 LINC03124 DNAAF4 PPARD KIF1C TBC1D24 WDFY4
DGCR2 SLC25A34 ST6GAL1 TELO2 NOCT ITGA9 MN1 NPTX1 SNRNP70 NKX2-2 SPECC1 GAB1 PYGO2 UMPS PTGS2 RETREG3 TMEM91 IDE MIR145 DNAJB1 SUB1 TAGLN2 GPATCH11 MCTP2 SRRM5
FABP5 ABTB3 RBBP8 SLC22A16 NGFR STAC3 TRA2A FSIP1 SUZ12 EVX1 MFAP5 ZPBP2 NSD3 VWA8 ABCG2 DIAPH3 NUDT18 GPCPD1 ADORA2A RASAL1 HIC2 CLIC6 ABCA17P MAPRE1 PRKAG2
BACH1 ANXA3 FASN MAP7 PURG TMTC3 ERG28 OAS2 TTC27 AK4 VWA3A IER5 PLXNA2 RBMS1 PPP1R9B ZNF12 GSG1 PTPRE RAB29 CCDC30 PEX14 NEIL1 PLEKHO1 SYDE2 SAMD5
PANX1 UPP2 MRPL13 MIR802 MTRF1 PRM3 SRGAP2 TRIP13 TBC1D16 RASA3 MGAM IGF1 ASAH2 CACHD1 HROB LINC02870 CCRL2 SPATA33 JMJD7 GLRA2 PTPN9 PHLDB1 UBE3B LOC100129550 LOC646870
FPR1 CHAF1A SNORD69 ASCC1 RPUSD2 SP1 SMG7 MPHOSPH9 PRR5 PAM16 UBLCP1 SLC25A43 AGL PIGA LAMC2 TPRXL GLYCTK AHSG ARHGDIG OSBPL10 FOXJ3 ASAP2 CMTM6 RBM20 LINC00574
TANC1 YWHAQ RPL6 CORO6 AUNIP SOS1 MBD6 ZFTRAF1 PPIF CHST11 ACKR3 BTN2A1 PLEKHG3 ALOX15B SLC7A8 LRRC8A IQCN FAM20A STK39 ROR2 IRAG2 CIMAP3 GRIA3 MIR631 RPA2
ANKH LOC286359 TIMP3 PRDM11 THBS1 CTNNAL1 TMEM51 KLHL2 NSD2 SCFD2 TNFSF9 KCNS1 ZDHHC18 ERCC6L2-AS1 MRTFA CRIP1 MYORG SERBP1 FGD2 ABCC4 ZSCAN21 XCR1 PWP2 FBXO25 SPEM2
JARID2 NANS TKFC TMEM154 GNB1L CDIP1 KIF25 MS4A15 GSTA2 JUND SHH SPRR2G DRD5 SPTLC3 ZNF627 ESRRB ADAMTS3 ARMC10 SERPINF1 LCTL GFOD3P DAD1 EPAS1 IQSEC2 TNPO3
MIR580 PLCXD2 BRMS1L SHLD2 WDR1 SRFBP1 REEP3 PRMT3 GLIS2 DKKL1 CD177 KHDC1 ANKRD28 NINL PLEKHA2 NAE1 SLAIN2 FOS CFAP126 IL12RB2 TOM1L1 MAPKAP1 UNC93B1 MIR873 PEG10
GLTP TMEM204 ASXL3 CHST3 IRF2BP1 SAXO6 RANBP3 SVOPL ABI3BP MIR4298 PCDHGB1 SLC22A15 EPB41 RPL10A TMEM40 LSM3 LMNA PRADC1 WNT2 PPAN SLC28A3 H1-1 FOXD3 FIGNL2 ZNF132
MTA3 ZNF503-AS2 METTL25 MOCS2 DCBLD1 TMEM82 USO1 CLCA2 RRP1 MIR208A PMF1 DYNLRB1 TRIM43 MAF HERPUD1 MIR320E MIR3193 UBAP2 NTMT1 EPHA3 SNORA5B STN1 KCNV2 HSPBAP1 CACNA1G
GOLGA4 IFI27L2 FER1L6 PROM2 PHGDH DCAKD PCARE PKP4 IDH3G IL36RN SETX EHD3 GPX2 MIR365A EDARADD KCNE2 CLK4 ERAL1 TBK1 SLAMF6 SYN3 YTHDC2 PCDHGB3 SYNPO STAM2
KREMEN1 SPACA3 ZNF721 ATRX WNT2B SMARCA2 ZNF195 CFAP263 DLC1 NAV1 ZNF581 JMJD7-PLA2G4B PRR21 SOD1 NTSR1 IRS2 BDNF TMEM182 TMCO4 PITX1 EDIL3 MIR200C OR8G2P UGT1A6 TRAPPC2L
ADGRD2 FAM89A SLC25A33 TTLL7 PRRX2 RBM7 TIGD5 RBM33 LCA5 AQP7P1 FOXO1 ISCU MIR200B ITGB5 TSPAN7 FANK1 MGP PPP1R14A DNTT LOC100133920 ING4 DHRSX CTNNA2 CACUL1 SORL1
EXOSC8 SEC23A CYTH4 NCAPH2 ATP11B FKBP1B SUSD6 CAMK1G EXD3 LAMA5 CBR1 CIMAP1C GRIN3B SCN5A RNF175 IFI30 STOX2 NIPSNAP2 PSMC4 AFAP1 CLASP2 PRDM2 GSDME MEDAG CPSF4
FAF2 TBC1D7 PRDM14 DPH7 NMRAL1 HES2 BGLAP ACSM6 PCCB BFSP1 ZBTB6 PMEPA1 TMEM95 TXNRD2 NRBP2 ZCCHC2 RREB1 TACR2 PLD1 CCN1 ATP5MG TRMT61A ELAVL2 C10orf67 RELL1
LOC100271832 ARHGAP25 RCOR1 CATSPERD PRR19 LSAMP ACKR5 METTL16 MT1E ANKRD46 TRIM31 OSM CRAT LRRC73 AKAP13 KIAA1328 MMADHC IGSF9 GJB4 INSYN2B DSCAM KCTD15 BNC1 LAMC1 RPL10
LYN C1S FRMD4A MPZL1 PIGC MYO18B LINC00475 DNM2 CRKL DAB2 PYCARD TMBIM1 SPOCK1 MAP7D1 CCNQP1 AKAP6 CYB561 RAB26 SLC26A1 HPS1 CD276 NUP214 HMOX1 POLR2M GEMIN4
OGT BCAR1 CCDC62 MTERF2 ALX4 FBXO27 DOCK1 MYL5 CLRN3 SQLE CBLC TMEM61 SNORA48 TNFRSF18 NTAQ1 ZSCAN5A EIF3D CSF3 TBX15 PHYHIP COL18A1-AS1 UBR1 MIR615 SLC12A6 NXN
FDPSP2 LOC283922 ARPC5 PDK2 HOGA1 BTG3 MALL AURKA AIF1 SLC20A1 LIN28A NEURL1B IYD ANXA4 CYB5R3 MIR221 DTNA NPR2 BTRC LNX2 PLXND1 MRM3 SUGT1P1 CPD MIR320B1
KCNJ10 TM9SF2 MYH16 TACC2 TRANK1 BMERB1 ATP2A2 SLC45A1 MIR575 CCL15 NDNF LMO1 LINC00479 ORM2 MIR29B2 VDR DENND4A CAPRIN1 DTHD1 WDR36 TRAK1 RNF8 KRT80 AGBL1 TARS3
ZNF559 CCDC85C HSBP1L1 CIDEA VDAC2 EIF4E3 OXSR1 ZCCHC4 POC1A TRPM7 SH3BP5 NPAS1 CCDC88B RBM25 TREH TMEM272 ALOX5 PLEKHA8 TRAF4 ARL8B BCL2L11 CRPPA WFDC12 HNF4A SH3PXD2A
POLI

Gene list: TP63
tumor protein p63. This gene encodes a member of the p53 family of transcription factors. An animal model, p63 -/- mice, has been useful in defining the role this protein plays in the development and maintenance of stratified epithelial tissues. p63 -/- mice have several developmental defects which include the lack of limbs and other tissues, such as teeth and mammary glands, which develop as a result of interactions between mesenchyme and epithelium. Mutations in this gene are associated with ectodermal dysplasia, and cleft lip/palate syndrome 3 (EEC3); split-hand/foot malformation 4 (SHFM4); ankyloblepharon-ectodermal defects-cleft lip/palate; ADULT syndrome (acro-dermato-ungual-lacrimal-tooth); limb-mammary syndrome; Rap-Hodgkin syndrome (RHS); and orofacial cleft 8. Both alternative splicing and the use of alternative promoters results in multiple transcript variants encoding different proteins. Many transcripts encoding different proteins have been reported but the biological validity and the full-length nature of these variants have not been determined. [provided by RefSeq, Jul 2008] (NCBI Entrez Gene Database, 8626)
Link: http://www.ncbi.nlm.nih.gov/gene/8626
